Megalencephaly polymicrogyria and hydrocephalus (MPPH) syndrome
Homo sapiens, Enrichr library Rare Diseases AutoRIF ARCHS4 Predictions

Set type: genes associated with a disease
Resource: https://amp.pharm.mssm.edu/geneshot/

Genes (200):
ACACA ADAM22 ADCY1 ADCYAP1R1 ADGRB2 ADGRL1 AFF4 AGAP1 AHCTF1 AKAP11 ALMS1 ANAPC1 ANK2 ANKRD17 AP000769.1 AP2B1 AQP4 ARHGAP21 ARHGAP35 ARHGEF12 ATP8A1 ATRNL1 B3GAT1 BIRC6 BLTP1
BLTP2 BRWD3 CAMSAP2 CAPRIN1 CDC42BPB CELSR2 CEP192 CEP350 CHD4 CIT CKAP5 CLASP1 CLASP2 CLIP2 CLTC CNOT1 DDX17 DENND5A DIP2B DST DYNC1H1 EEF2 EIF4B EIF4G3 EP300
EP400 FAM168A FAM168B FEM1B FRYL GABBR1 GCN1 GNAO1 GPRC5B GTF2I GTF2IP4 GTF3C1 HCFC1 HECTD4 HERC1 HERC2 HIPK2 HNRNPU HTT HUWE1 ICE1 ILF3 INCENP IPO7 KAT6A
KCNJ10 KDM3B KDM5C KIF1A KIF1B KMT2A KMT2C LARP1 LMNB1 LMTK2 LONRF2 MACF1 MAP4 MAPK1 MCM3AP MDN1 MED13 MED13L MEGF8 MGA MIB1 MICAL3 MPRIP MTCL2 MTSS2
MYCBP2 MYO5A NCKAP1 NF1 NFASC NR2C2 NSD2 NUFIP2 NUP153 NUP205 OPA1 PAFAH1B1 PANK3 PCM1 PCNT PCNX1 PI4KA PLCG1 PLCG2 POGZ PPP3R1 PRKDC PRPF8 PRRC2A PRRC2B
PTAR1 PTPN11 PTPRD PTPRS QKI RABGAP1 RALGAPB RANBP2 RBM33 RC3H2 REV3L RLIM RNF169 SACS SBF1 SCAF8 SCD5 SCRN1 SETD2 SFPQ SIPA1L2 SMARCC2 SMG1 SORT1 SPAG9
SPEN SPTAN1 SPTBN1 SPTBN2 SRCAP SRRM2 STRN SUGP2 SYNE2 TAOK1 TASOR TASOR2 TCF20 THRA TMOD2 TNPO1 TNPO2 TOP2B TOPBP1 TRIO TRIP12 TRRAP UBR3 UBR4 UBR5
UNC13A URB1 USP22 USP24 USP34 VPS13C VPS13D WDFY3 WDR26 WNK1 XPO1 XPO4 XPO5 YEATS2 YLPM1 YWHAG ZBTB18 ZBTB37 ZC3H11A ZC3H7B ZCCHC14 ZFYVE9 ZNF664 ZNF704 ZYG11B
